# Hereditary cerebral hemorrhage with amyloidosis

Organism: Homo sapiens
Source: Enrichr library Rare Diseases GeneRIF Gene Lists
Set type: genes associated with a disease
Resource: https://www.ncbi.nlm.nih.gov/gene/about-generif

Genes (20):
- ABCA1 (ATP binding cassette subfamily A member 1)
- APOA1 (apolipoprotein A1)
- APOE (apolipoprotein E)
- APP (amyloid beta precursor protein)
- CHI3L1 (chitinase 3 like 1)
- CLU (clusterin)
- CST3 (cystatin C)
- CTSD (cathepsin D)
- HSPB8 (heat shock protein family B (small) member 8)
- IDE (insulin degrading enzyme)
- IL6 (interleukin 6)
- ITM2B (integral membrane protein 2B)
- LOX (lysyl oxidase)
- LRPAP1 (LDL receptor related protein associated protein 1)
- MBP (myelin basic protein)
- MME (membrane metalloendopeptidase)
- NOTCH3 (notch receptor 3)
- PRNP (prion protein (Kanno blood group))
- PSEN1 (presenilin 1)
- TGM2 (transglutaminase 2)
